paraparesis
Mus musculus (genes given as human orthologs), Harmonizome dataset MPO Gene-Phenotype Associations

Weakness or partial paralysis in the lower limbs. (Human Phenotype Ontology, HP_0002385)

Link: http://www.informatics.jax.org/searches/Phat.cgi?id=MP:0009434
Set type: phenotype
Association: gene-phenotype associations from phenotyping studies of knockout mice
Measurement: association by various assays depending on phenotype

Genes (25):
- EEF1A2 (eukaryotic translation elongation factor 1 alpha 2)
- NDRG1 (N-myc downstream regulated 1)
- CLCN1 (chloride voltage-gated channel 1)
- CTSF (cathepsin F)
- AGRN (agrin)
- LAMC1 (laminin subunit gamma 1)
- PSAP (prosaposin)
- SPTBN4 (spectrin beta, non-erythrocytic 4)
- ARHGAP10 (Rho GTPase activating protein 10)
- PLP1 (proteolipid protein 1)
- SYNE1 (spectrin repeat containing nuclear envelope protein 1)
- LYST (lysosomal trafficking regulator)
- SMN1 (survival of motor neuron 1, telomeric)
- GRIA2 (glutamate ionotropic receptor AMPA type subunit 2)
- CHKB (choline kinase beta)
- SLC12A6 (solute carrier family 12 member 6)
- GALC (galactosylceramidase)
- QKI (QKI, KH domain containing RNA binding)
- SPART (spartin)
- USP14 (ubiquitin specific peptidase 14)
- MET (MET proto-oncogene, receptor tyrosine kinase)
- AGTPBP1 (ATP/GTP binding carboxypeptidase 1)
- SCN8A (sodium voltage-gated channel alpha subunit 8)
- GABPB1 (GA binding protein transcription factor subunit beta 1)
- LTN1 (listerin E3 ubiquitin protein ligase 1)
